# Meckel syndrome 11

Organism: Caenorhabditis elegans
Source: Alliance of Genome Resources disease annotations
Evidence codes: IEA electronic annotation

A Meckel syndrome that has material basis in homozygous mutation in the TMEM231 gene on chromosome 16q23.

Associated genes (1):
- tmem-231 (Transmembrane protein 231): implicated via orthology, IEA based on TMEM231 (Hsa)

Identifier: DOID:0061296
Synonyms: Meckel Syndrome, Type 11; MKS11
Parent terms: is a autosomal recessive disease; is a Meckel syndrome
